PLCG1
Homo sapiens, Enrichr library BioPlex 2017

Set type: proteins that physically interact with the named protein or belong to its complex
Resource: http://bioplex.hms.harvard.edu/

Genes (15):
CACNB3, RAB11A, MVB12B, HNRNPK, NCKIPSD, KHDRBS2, KCNJ5, DOK2, CCDC120, LZTS2, LDLRAD4, GAS2L1, ZNF785, TTC9B, TEKT2
